Transcription factor: Ahr (aryl-hydrocarbon receptor)
Species: Mus musculus
Database: DoRothEA
Confidence scale: A (highest, curated) to E (lowest, predicted from motifs or co-expression)

Confidence B, positive mode of regulation (11):
- Asap1 (ArfGAP with SH3 domain, ankyrin repeat and PH domain1)
- Cyp1a1 (cytochrome P450, family 1, subfamily a, polypeptide 1)
- Cyp1a2 (cytochrome P450, family 1, subfamily a, polypeptide 2)
- Cyp1b1 (cytochrome P450, family 1, subfamily b, polypeptide 1)
- Erg (ETS transcription factor)
- Fos (Fos proto-oncogene, AP-1 transcription factor subunit)
- Myc (Myc proto-oncogene, bHLH transcription factor)
- Ugt1a6a (UDP glucuronosyltransferase 1 family, polypeptide A6A)
- Ugt1a6b (UDP glucuronosyltransferase 1 family, polypeptide A6B)
- Ugt1a7c (UDP glucuronosyltransferase 1 family, polypeptide A7C)
- Vgll4 (vestigial like family member 4)
